GO term: negative regulation of cytoplasmic translation
Species: Macaca mulatta
Database: Gene Ontology annotations
Description: Any process that stops, prevents or reduces the frequency, rate or extent of cytoplasmic translation.
Identifier: GO:2000766
Parent terms: is a negative regulation of translation; is a regulation of cytoplasmic translation
Regulates: negatively regulates cytoplasmic translation
Child terms with annotated genes: cytosolic ribosome hibernation (3)
Aspect: biological process
Evidence codes: IBA biological aspect of ancestor; IEA electronic annotation

Genes annotated directly (4):
- CPEB1 (cytoplasmic polyadenylation element binding protein 1): involved in, IBA
- CPEB2 (cytoplasmic polyadenylation element binding protein 2): involved in, IBA; IEA
- CPEB3 (cytoplasmic polyadenylation element binding protein 3): involved in, IBA
- CPEB4 (cytoplasmic polyadenylation element binding protein 4): involved in, IBA

Genes annotated directly: involved in, IEA (6):
- ALKBH3 (alkB homolog 3, alpha-ketoglutarate dependent dioxygenase)
- EIF2AK2 (eukaryotic translation initiation factor 2 alpha kinase 2)
- NMNAT2 (nicotinamide nucleotide adenylyltransferase 2)
- PARP16 (poly(ADP-ribose) polymerase family member 16)
- RBM24 (RNA binding motif protein 24)
- UNK (unk zinc finger)

Further genes annotated to more specific terms (3):
- DAP (death associated protein)
- DAPL1 (death associated protein like 1)
- SERBP1 (SERPINE1 mRNA binding protein 1)
